GOBP_REGULATION_OF_IMMUNOGLOBULIN_PRODUCTION
Homo sapiens, MSigDB 2026.2.Hs, GO biological process

regulation of immunoglobulin production

Exact source: GO:0002637

Members (54):
BTK, CD22, CD86, CLCF1, CR1, DNAJB9, EPHB2, FCGR2B, FCRL3, GALNT2, GPI, HLA-E, HMCES, IL10, IL13, IL2, IL21, IL33, IL4, IL40, IL5, IL6, KMT5B, KMT5C, MAD2L2,
MLH1, MSH2, MZB1, PARP3, PAXIP1, PHB1, PHB2, PMS2, PTPRC, RBP4, RIF1, SASH3, SHLD1, SHLD2, SHLD3, SLC15A4, STX4, SUPT6H, TFRC, TGFB1, TLR9, TMBIM6, TNF, TNFRSF4, TNFSF13,
TNFSF4, TP53BP1, XBP1, XCL1
